Organism: Homo sapiens
Source: DSigDB
Evidence: ChEMBL activity

Targets (1):
- ALDH1A1 (aldehyde dehydrogenase 1 family member A1): Potency 19952.6 nM

Compound: Aacocf3
